Organism: Homo sapiens
Source: Enrichr library BioPlex 2017
Set type: proteins that physically interact with the named protein or belong to its complex
Resource: http://bioplex.hms.harvard.edu/

Genes (14):
TEX264 TNFRSF19 CACNG5 UBE2O CDH5 KCTD17 GPR156 C5AR2 SPACA1 ZRANB2 MIER2 OSBPL5 RHEX APBA2

Set: PLD1
